Organism: Homo sapiens
Source: Harmonizome dataset DepMap CRISPR Gene Dependency
Set type: cell line
Association: gene-cell line associations by sensitivity of cell line to gene knockdown
Measurement: relative cell proliferation

Genes (464):
CALML3 C5AR1 RAB3C C5AR2 ASB13 IL9 CEACAM19 IGSF23 APOC4 GAPT PHLDB1 IL25 TMEM233 TEKT3 LILRB5 PCDHGA11 DUSP15 CLIC5 CFAP65 ANKS1B MCAM LACRT TMEM179 DRC12 SCML4
ZNF142 SCARA3 INF2 LIMCH1 KRT75 SPACA1 SLC39A5 JAG2 ANKRD9 PNMA8B PRLR CCM2L PROP1 BFSP2 CCR7 CEP170B CHRNA9 SULF1 KRT25 THRA UBQLNL ADGRG1 BPIFB6 UCN3 ASGR2
ADARB2 FBLN5 TNS1 KCNJ6 APBB2 CALML5 ADGRF3 PACS2 FCRLA INMT BBC3 GPR68 CBLC STK36 INHBC DIRAS2 ABHD12B BPIFA2 EFHD1 FRMD1 B4GALNT3 TAMALIN RTN4RL1 WDR37 SLC43A2
GFRA3 GHRHR CDCA4 MTCL2 TRPV3 CPEB1 PRRT4 KRT71 NIM1K MYL9 GABRB1 XKR7 PPP2R5D RFLNA EPHX2 LARP4B PTK2B TRPC7 CFAP206 TBC1D1 UPK2 CCDC149 PTK7 FABP6 FCRL1
IFI27 SLC7A8 CTSG STX11 SUOX CLDN14 TNFAIP2 SPNS3 SUN5 STRA8 WDR19 REM1 RAB42 THY1 CBARP HPD TMEM119 ANKRD62 BTNL3 MFRP NHERF4 TTC36 SH2D7 LSP1 EGFL8
COL15A1 GNB5 ZNF286A KRT20 APOC1 SLC13A4 IDI2 BPIFB2 WNT10A SLC35F1 OPN4 MAP3K19 SPRYD3 VDR TSPYL6 SLC6A7 MYLK2 ACKR5 HVCN1 PRR30 IHH TEX2 LRRN2 NAB2 GPR132
CEACAM16 PHF24 ICOSLG TFF3 TAAR8 DACT3 ALPL ENTPD2 NLRP9 NRAS BAALC RBP3 SDR9C7 FCAR RASGEF1C MTA1 PCED1B GIMAP8 MYO1A RET MAB21L4 MYO7B CPNE6 IP6K3 NOTCH4
TUBAL3 SEC23A SACK1C RASGRP1 KRT84 ZNF132 FAM178B TNNT3 PNPLA1 RAB19 NTM SYNDIG1 IL17B CRYGB KRT85 PRKD1 SERPING1 H3C7 PLEKHO2 DYNC1LI2 IRF5 TCL1A RHOH PLCG2 TECPR2
TLR10 CARMIL3 ZNF395 ASPG SLC5A1 SLC4A5 SLC30A3 SHISA3 BEGAIN DAO ADCY2 ACTA2 G6PC1 DRD2 RAB40AL TET3 PITPNM2 HOXC12 SLC28A1 ART1 NYNRIN PTPRH RXRG MYO7A TNS4
PPP1R1A PWWP2B FUT7 IGF2 CD5L HRH2 TRANK1 APOBEC1 SLC16A12 DIP2C SLC8A2 ADCY4 FAM222A RELB CCL21 LPAR5 GRM1 TNNI2 LRRC52 HTR2A TYRO3 PRKAG3 PTPN5 ACKR2 TMPRSS3
LCN9 PLBD2 GYG1 TMEM163 GABRR1 TP53I11 KRT26 ACRBP OR5AN1 ZBTB39 MDGA1 PPP1R14D C1QL2 MCHR2 MFF F2 CACNA1C CBS SLC38A7 CMTM5 SP7 EGFLAM DUOXA1 PDLIM4 ARAP3
NAALADL1 NRXN3 PCDHB7 MSLN TSPAN11 SLC16A14 REEP2 TMEM213 DRC7 DGKA GRID1 VANGL2 LECT2 TSSK4 SLAMF9 GIMAP1 IGLON5 DSTN DLX4 KRT78 HADHA SIGLECL1 PTPRN2 CWH43 GLIPR1L1
KRT23 PNKD MAL CD27 DCAF11 MATN2 SLA2 SCAMP4 CLVS1 IL15RA TSHR BAZ1A EXOC3L4 PNOC GRIN2B RNF224 PLEKHM1 CHRDL2 CRACDL PROSER2 RGS9 SUSD3 HSPB7 PHETA1 ART5
GZMB TTBK1 PRSS50 SMS CIDEB TBL2 CALHM3 DHRS2 RAB13 CYSRT1 PRAG1 PKP3 TLDC2 WSCD1 ADPRH LIMA1 CPA1 TMEM25 FBLIM1 NOS3 THEM5 PLPPR3 MCC TRPV4 TUBA4A
JPH4 CCL20 PCBP3 TRIM54 CPLX2 LOXHD1 TAAR6 HCAR1 ANKS4B PLA2G4B SCARA5 NPSR1 FLNB KHDC3L NAV2 HTR3B CLBA1 PLD2 KCNMB1 UPK1B NTRK1 PTF1A SPINK7 SLC6A18 GPX6
CDK5RAP3 SOD3 ZNF322 ADCYAP1R1 SCGB1A1 ZFHX2 VXN BPIFB4 OR4D6 GPRC5B CHID1 ACTR1B DNMT3B ZBED3 CHRM4 CACNB3 FBP2 PCDHGA12 EML6 RPH3AL JAKMIP2 GPD1 H1-7 TRIM55 SIVA1
HEY2 SCN11A CCL19 TMPRSS13 MYH6 SRA1 ADAM19 PASK CCN4 ABTB2 HIPK4 SPANXN5 CCKAR DPYSL5 NPBWR1 WNT9B OR10C1 GZMK FIBIN BPIFB1 LYPD2 CHRNA2 THRSP APOF GLTP
ANGPTL7 B3GNT7 FAM234B GDF5 CSAD IFT80 TNFRSF8 CEND1 DNAJC18 TMEM176A COLEC11 TTR NMNAT3 CIB4 FOXR1 SAMD7 CHGB KPNA7 RAG2 EML1 SLC43A1 NECTIN2 LPCAT3 DEFB115 KLHL5
KLK11 SIRT2 TRAPPC6A SMIM17 PLCD4 PDE8B GSDME PCDHGA10 TMEM52B IFITM5 APOC2 PRXL2A TMEM150A LEMD2

Set: HCC15
Link: https://depmap.org/portal/cell_line/ACH-000878
